GO term: carbon-carbon lyase activity
Species: Bos taurus
Database: Gene Ontology annotations
Description: Catalysis of the cleavage of C-C bonds by other means than by hydrolysis or oxidation, or conversely adding a group to a double bond.
Identifier: GO:0016830
Parent terms: is a lyase activity
Child terms with annotated genes: carboxy-lyase activity (32); aldehyde-lyase activity (10); oxo-acid-lyase activity (6); GTP 3',8'-cyclase activity (1)
Aspect: molecular function
Evidence codes: IEA electronic annotation

Genes annotated directly: enables, IEA (10):
- GAD2 (glutamate decarboxylase 2)
- GADL1 (glutamate decarboxylase like 1)
- DDC (dopa decarboxylase)
- LOC529488 (glutamate decarboxylase 1)
- CSAD (cysteine sulfinic acid decarboxylase)
- GAD1 (glutamate decarboxylase 1)
- SGPL1 (sphingosine-1-phosphate lyase 1)
- HDC (histidine decarboxylase)
- HACL1 (2-hydroxyacyl-CoA lyase 1)
- PDXDC1 (pyridoxal dependent decarboxylase domain containing 1)

Further genes annotated to more specific terms (40):
- DERA (deoxyribose-phosphate aldolase)
- PISD (phosphatidylserine decarboxylase)
- LOC617301 (UDP-glucuronic acid decarboxylase 1-like)
- PPCDC (phosphopantothenoylcysteine decarboxylase)
- GOT1 (glutamic-oxaloacetic transaminase 1)
- ACMSD (aminocarboxymuconate semialdehyde decarboxylase)
- HMGCLL1 (3-hydroxy-3-methylglutaryl-CoA lyase like 1)
- THA1 (threonine aldolase 1)
- ACOD1 (aconitate decarboxylase 1)
- DCPH1 (damage control phosphatase 1)
- PAICS (phosphoribosylaminoimidazole carboxylase and phosphoribosylaminoimidazolesuccinocarboxamide synthase)
- HOGA1 (4-hydroxy-2-oxoglutarate aldolase 1)
- URAD (ureidoimidazoline (2-oxo-4-hydroxy-4-carboxy-5-) decarboxylase)
- ODC1 (ornithine decarboxylase 1)
- GGCX (gamma-glutamyl carboxylase)
- COQ4 (coenzyme Q4)
- PCK2 (phosphoenolpyruvate carboxykinase 2, mitochondrial)
- MLYCD (malonyl-CoA decarboxylase)
- MVD (mevalonate diphosphate decarboxylase)
- SHMT1 (serine hydroxymethyltransferase 1)
- HMGCL (3-hydroxy-3-methylglutaryl-CoA lyase)
- ALDOB (aldolase, fructose-bisphosphate B)
- DDT (D-dopachrome tautomerase)
- FAHD1 (fumarylacetoacetate hydrolase domain containing 1)
- UXS1 (UDP-glucuronate decarboxylase 1)
- BKGD (beta-keto-L-gulonate decarboxylase)
- ME1 (malic enzyme 1)
- TYW1 (tRNA-yW synthesizing protein 1 homolog (S. cerevisiae))
- AZIN2 (antizyme inhibitor 2)
- PCK1 (phosphoenolpyruvate carboxykinase 1)
- SHMT2 (serine hydroxymethyltransferase 2)
- CLYBL (citramalyl-CoA lyase)
- ECHDC1 (ethylmalonyl-CoA decarboxylase 1)
- UMPS (uridine monophosphate synthetase)
- ALDOA (aldolase, fructose-bisphosphate A)
- UROD (uroporphyrinogen decarboxylase)
- ALDOC (aldolase, fructose-bisphosphate C)
- NPL (N-acetylneuraminate pyruvate lyase)
- MOCS1 (molybdenum cofactor synthesis 1)
- AMD1 (adenosylmethionine decarboxylase 1)
